PIR (pirin)
Homo sapiens, TFLink, small-scale evidence

Targets (1):
- NFKB1 (nuclear factor kappa B subunit 1): inferred by curator [TRRUST]; PMID 29087512, 14573596
